# atrial cardiac muscle cell development

Organism: Homo sapiens
Source: Gene Ontology annotations
Aspect: biological process
Evidence codes: IEA electronic annotation; ISS sequence or structural similarity

The process whose specific outcome is the progression of an atrial cardiac muscle cell over time, from its formation to the mature state. Cardiac muscle cells are striated muscle cells that are responsible for heart contraction. The atrium is the part of the heart that receives blood into the organ.

Genes annotated directly (3):
- FHL2 (four and a half LIM domains 2): involved in, IEA
- NKX2-5 (NK2 homeobox 5): involved in, ISS PMID:8900537
- NKX2-6 (NK2 homeobox 6): involved in, ISS; IEA

Identifier: GO:0055014
Synonyms: atrial cardiomyocyte development; atrial heart muscle development
Parent terms: is a cardiac muscle cell development; part of atrial cardiac muscle cell differentiation
